Organism: Homo sapiens
Source: Gene Ontology annotations
Aspect: biological process
Further genes annotated only to more specific terms: 373
Evidence codes: IEA electronic annotation; IMP mutant phenotype

Genes annotated directly (1):
- CLDN10 (claudin 10): involved in, IMP PMID:28686597

Genes annotated directly: involved in, IEA (8):
FXYD2 FXYD4 FXYD1 FXYD6P3 FXYD5 FXYD3 FXYD7 FXYD6

GO term: regulation of monoatomic ion transport
Any process that modulates the frequency, rate or extent of the directed movement of charged atoms or small charged molecules into, out of or within a cell, or between cells, by means of some agent such as a transporter or pore.
Identifier: GO:0043269
Parent terms: is a regulation of transport
Regulates: regulates monoatomic ion transport
Child terms with annotated genes: regulation of metal ion transport (330); regulation of serotonin secretion (4); regulation of monoatomic ion transmembrane transport (273); positive regulation of monoatomic ion transport (172); negative regulation of monoatomic ion transport (103); regulation of monoatomic anion transport (12)
